GO term: regulation of CD8-positive, alpha-beta T cell proliferation
Species: Sus scrofa
Database: Gene Ontology annotations
Description: Any process that modulates the frequency, rate or extent of CD8-positive, alpha-beta T cell proliferation.
Identifier: GO:2000564
Parent terms: is a regulation of alpha-beta T cell proliferation; is a regulation of CD8-positive, alpha-beta T cell activation
Regulates: regulates CD8-positive, alpha-beta T cell proliferation
Child terms with annotated genes: positive regulation of CD8-positive, alpha-beta T cell proliferation (1)
Aspect: biological process
Evidence codes: IEA electronic annotation; ISS sequence or structural similarity

Genes annotated directly (2):
- IRF1 (interferon regulatory factor 1): involved in, ISS; IEA
- MAPK8IP1 (mitogen-activated protein kinase 8 interacting protein 1): involved in, IEA

Further genes annotated to more specific terms (1):
- PTPN22 (protein tyrosine phosphatase non-receptor type 22)
